Organism: Pseudomonas aeruginosa PAO1
Source: Gene Ontology annotations
Aspect: molecular function
Evidence codes: IBA biological aspect of ancestor; IEA electronic annotation

Genes annotated directly (1):
- gdhA (glutamate dehydrogenase): enables, IEA; IBA

GO term: L-glutamate dehydrogenase (NADP+) activity
Catalysis of the reaction: L-glutamate + NADP+ + H2O = 2-oxoglutarate + NH4+ + NADPH + H+.
Identifier: GO:0004354
Parent terms: is a L-glutamate dehydrogenase [NAD(P)+] activity
